Organism: Homo sapiens
Source: Harmonizome dataset GO Biological Process Annotations 2015
Set type: biological process

Genes (218):
AACS, ABL1, ACAT1, ADA, ADCYAP1, AHR, AK2, ALDH1A2, ALDH9A1, ALOX15B, ANXA1, APC, APOA1, AR, ARF6, ARG1, ARHGAP5, ARID5B, ASNS, ASS1, ATG7, B4GALT1, BAAT, BCL11B, BCL2,
BCL2L11, BDH1, BMP4, BMPR1A, CACNB4, CAD, CADM1, CARMIL2, CAV1, CBX7, CCKBR, CCNB2, CCND1, CDH1, CDKN1C, CDKN2B, CEBPA, CEBPB, CEBPG, CITED2, COBL, CPB2, CREB1, CRH, CRHR1,
CRIPTO, CRKL, CTC1, CTNNB1, CYP17A1, DBP, DKK3, DUOX2, EDA, EDARADD, EGFR, EPHB3, ETS1, FADD, FGF10, FGF3, FGF8, FGFR2, FKBP4, FOXC1, FOXE1, FOXM1, FOXN1, FPGS, FSTL3,
GATA2, GATA3, GATA6, GCM2, GLI1, GLI2, GNPNAT1, HAND2, HES1, HGF, HHEX, HLX, HMGCL, HMGCS1, HOXA3, HOXA5, HOXA9, HOXB3, HOXB9, HOXD3, HOXD9, HRH2, ICMT, IFT88, IGF1,
IGF1R, IGF2R, IGSF3, IKZF1, IRS1, IRS2, ISL1, ITGA2, JARID2, JUN, KDM1A, KLF1, LEF1, LHX3, LMO4, LSR, LY6E, MAFB, MAN2A1, MDK, MED1, MET, MRTFB, MSX1, MYB,
NF1, NKX2-1, NKX2-5, NKX2-8, NKX3-1, NODAL, NOG, NOTCH1, NOTCH4, NR0B1, NR3C1, NR5A1, NRG1, ONECUT1, ONECUT2, OTC, OTP, PAX1, PAX6, PAX8, PBX1, PCSK9, PDGFRA, PDGFRB, PDX1,
PHF2, PITX1, PKD1, PKD2, POU3F2, PROX1, PSEN1, PSEN2, PTCD2, PTPN3, PYGO2, QDPR, RAG1, RARA, RARG, RB1CC1, RBPJ, RELA, RHBDD3, RIPK3, RPGRIP1L, RUNX1, SALL1, SEC63, SHH,
SIX1, SIX3, SIX4, SLC46A2, SMAD3, SMAD4, SMARCA4, SOD1, SOD2, SOX2, SOX3, SOX9, SP1, SP3, STAT5B, STRA6, TBX1, TBX19, TBX3, TCF21, TCF7L2, TFAP2C, TFCP2L1, TG, TGFB3,
TGFBR1, TGFBR3, THRA, TK1, TSPO, TYR, UCP2, UGT1A1, UPF2, VWF, WNT10A, WNT11, WNT3A, WNT4, WT1, XBP1, ZBTB1, ZDHHC21

Gene set: gland development
The process whose specific outcome is the progression of a gland over time, from its formation to the mature structure. A gland is an organ specialised for secretion. (Gene Ontology, GO_0048732)
Link: http://amigo.geneontology.org/amigo/term/GO:0048732
